Organism: Arabidopsis thaliana
Source: AGRIS AtRegNet (part 4 of 6)

DAP-seq targets, PMID 27203113, continued:
AT4G08250, AT4G08260, AT4G08263, AT4G08264, AT4G08267, AT4G08270, AT4G08275, AT4G08280, AT4G08330, AT4G08336, AT4G08340, AT4G08345, AT4G08347, AT4G08351, AT4G08360, AT4G08370, AT4G08395, AT4G08430, AT4G08450, AT4G08455, AT4G08485, AT4G08510, AT4G08520, AT4G08530, AT4G08540,
AT4G08555, AT4G08570, AT4G08580, AT4G08593, AT4G08596, AT4G08610, AT4G08630, AT4G08645, AT4G08650, AT4G08652, AT4G08655, AT4G08680, AT4G08691, AT4G08740, AT4G08780, AT4G08790, AT4G08850, AT4G08860, AT4G08867, AT4G08871, AT4G08872, AT4G08876, AT4G08878, AT4G08910, AT4G08945,
AT4G08949, AT4G08953, AT4G08956, AT4G08960, AT4G08970, AT4G08995, AT4G09060, AT4G09070, AT4G09090, AT4G09100, AT4G09120, AT4G09160, AT4G09170, AT4G09190, AT4G09316, AT4G09420, AT4G09462, AT4G09500, AT4G09540, AT4G09560, AT4G09565, AT4G09620, AT4G09625, AT4G09644, AT4G09647,
AT4G09649, AT4G09670, AT4G09690, AT4G09731, AT4G09760, AT4G09790, AT4G09810, AT4G09830, AT4G09860, AT4G09870, AT4G09875, AT4G09880, AT4G09890, AT4G09920, AT4G09930, AT4G09950, AT4G09987, AT4G10010, AT4G10030, AT4G10050, AT4G10080, AT4G10110, AT4G10150, AT4G10160, AT4G10170,
AT4G10200, AT4G10210, AT4G10220, AT4G10230, AT4G10290, AT4G10300, AT4G10320, AT4G10330, AT4G10370, AT4G10390, AT4G10450, AT4G10465, AT4G10470, AT4G10490, AT4G10500, AT4G10507, AT4G10520, AT4G10530, AT4G10603, AT4G10620, AT4G10630, AT4G10650, AT4G10655, AT4G10695, AT4G10720,
AT4G10730, AT4G10815, AT4G10860, AT4G10865, AT4G10870, AT4G10880, AT4G10890, AT4G10895, AT4G10910, AT4G10930, AT4G10940, AT4G10950, AT4G10970, AT4G10990, AT4G11020, AT4G11030, AT4G11040, AT4G11170, AT4G11175, AT4G11180, AT4G11190, AT4G11210, AT4G11211, AT4G11213, AT4G11290,
AT4G11300, AT4G11310, AT4G11320, AT4G11340, AT4G11350, AT4G11393, AT4G11430, AT4G11540, AT4G11550, AT4G11570, AT4G11700, AT4G11745, AT4G11770, AT4G11790, AT4G11800, AT4G11810, AT4G11845, AT4G11860, AT4G11870, AT4G11910, AT4G11940, AT4G11945, AT4G11950, AT4G11970, AT4G11990,
AT4G12050, AT4G12060, AT4G12100, AT4G12140, AT4G12210, AT4G12230, AT4G12260, AT4G12360, AT4G12410, AT4G12432, AT4G12450, AT4G12490, AT4G12500, AT4G12510, AT4G12520, AT4G12530, AT4G12545, AT4G12580, AT4G12590, AT4G12640, AT4G12670, AT4G12690, AT4G12740, AT4G12790, AT4G12820,
AT4G12870, AT4G12915, AT4G12930, AT4G12950, AT4G12980, AT4G12990, AT4G13010, AT4G13030, AT4G13040, AT4G13050, AT4G13100, AT4G13110, AT4G13180, AT4G13190, AT4G13200, AT4G13215, AT4G13220, AT4G13230, AT4G13245, AT4G13263, AT4G13360, AT4G13400, AT4G13442, AT4G13450, AT4G13455,
AT4G13490, AT4G13505, AT4G13540, AT4G13575, AT4G13580, AT4G13590, AT4G13600, AT4G13615, AT4G13620, AT4G13630, AT4G13680, AT4G13690, AT4G13710, AT4G13760, AT4G13780, AT4G13840, AT4G13955, AT4G13992, AT4G14000, AT4G14020, AT4G14060, AT4G14105, AT4G14190, AT4G14200, AT4G14240,
AT4G14251, AT4G14280, AT4G14290, AT4G14350, AT4G14358, AT4G14380, AT4G14460, AT4G14470, AT4G14500, AT4G14548, AT4G14615, AT4G14620, AT4G14622, AT4G14650, AT4G14695, AT4G14720, AT4G14730, AT4G14740, AT4G14743, AT4G14746, AT4G14780, AT4G14815, AT4G14819, AT4G14900, AT4G14930,
AT4G14970, AT4G14980, AT4G14990, AT4G15040, AT4G15050, AT4G15053, AT4G15056, AT4G15060, AT4G15061, AT4G15080, AT4G15096, AT4G15140, AT4G15150, AT4G15160, AT4G15242, AT4G15270, AT4G15390, AT4G15430, AT4G15450, AT4G15460, AT4G15470, AT4G15520, AT4G15563, AT4G15590, AT4G15610,
AT4G15620, AT4G15660, AT4G15670, AT4G15690, AT4G15700, AT4G15715, AT4G15720, AT4G15730, AT4G15740, AT4G15750, AT4G15755, AT4G15953, AT4G15960, AT4G15970, AT4G15975, AT4G15980, AT4G15990, AT4G16008, AT4G16024, AT4G16040, AT4G16045, AT4G16060, AT4G16070, AT4G16105, AT4G16140,
AT4G16141, AT4G16146, AT4G16150, AT4G16165, AT4G16180, AT4G16190, AT4G16195, AT4G16200, AT4G16220, AT4G16230, AT4G16240, AT4G16270, AT4G16330, AT4G16360, AT4G16380, AT4G16444, AT4G16447, AT4G16450, AT4G16451, AT4G16460, AT4G16490, AT4G16500, AT4G16550, AT4G16560, AT4G16610,
AT4G16630, AT4G16640, AT4G16650, AT4G16670, AT4G16745, AT4G16748, AT4G16765, AT4G16770, AT4G16810, AT4G16830, AT4G16835, AT4G16870, AT4G16935, AT4G16970, AT4G16980, AT4G17000, AT4G17020, AT4G17080, AT4G17100, AT4G17140, AT4G17215, AT4G17260, AT4G17280, AT4G17310, AT4G17410,
AT4G17440, AT4G17453, AT4G17470, AT4G17486, AT4G17505, AT4G17520, AT4G17585, AT4G17612, AT4G17660, AT4G17670, AT4G17680, AT4G17690, AT4G17700, AT4G17718, AT4G17765, AT4G17790, AT4G17800, AT4G17810, AT4G17830, AT4G17840, AT4G17850, AT4G17860, AT4G17900, AT4G17940, AT4G17960,
AT4G17975, AT4G17998, AT4G18000, AT4G18030, AT4G18060, AT4G18110, AT4G18180, AT4G18250, AT4G18260, AT4G18282, AT4G18335, AT4G18340, AT4G18372, AT4G18380, AT4G18395, AT4G18422, AT4G18425, AT4G18500, AT4G18540, AT4G18570, AT4G18650, AT4G18660, AT4G18670, AT4G18690, AT4G18815,
AT4G18820, AT4G18823, AT4G18840, AT4G18850, AT4G18870, AT4G18900, AT4G18940, AT4G18975, AT4G19010, AT4G19110, AT4G19112, AT4G19140, AT4G19150, AT4G19160, AT4G19220, AT4G19239, AT4G19370, AT4G19380, AT4G19410, AT4G19420, AT4G19430, AT4G19440, AT4G19450, AT4G19500, AT4G19510,
AT4G19520, AT4G19530, AT4G19633, AT4G19670, AT4G19720, AT4G19730, AT4G19740, AT4G19750, AT4G19760, AT4G19780, AT4G19800, AT4G19860, AT4G19920, AT4G19925, AT4G19940, AT4G19970, AT4G19985, AT4G20000, AT4G20030, AT4G20040, AT4G20080, AT4G20180, AT4G20200, AT4G20210, AT4G20220,
AT4G20230, AT4G20250, AT4G20310, AT4G20320, AT4G20325, AT4G20330, AT4G20362, AT4G20430, AT4G20450, AT4G20470, AT4G20730, AT4G20810, AT4G20820, AT4G20830, AT4G20840, AT4G20860, AT4G20970, AT4G21060, AT4G21140, AT4G21192, AT4G21213, AT4G21215, AT4G21216, AT4G21260, AT4G21360,
AT4G21363, AT4G21366, AT4G21437, AT4G21445, AT4G21450, AT4G21500, AT4G21570, AT4G21580, AT4G21620, AT4G21630, AT4G21640, AT4G21700, AT4G21705, AT4G21740, AT4G21745, AT4G21880, AT4G21895, AT4G21903, AT4G21910, AT4G21920, AT4G21930, AT4G21950, AT4G21970, AT4G22000, AT4G22020,
AT4G22050, AT4G22060, AT4G22065, AT4G22110, AT4G22120, AT4G22170, AT4G22190, AT4G22212, AT4G22214, AT4G22230, AT4G22233, AT4G22265, AT4G22290, AT4G22380, AT4G22400, AT4G22430, AT4G22440, AT4G22460, AT4G22470, AT4G22485, AT4G22490, AT4G22513, AT4G22545, AT4G22580, AT4G22592,
AT4G22610, AT4G22620, AT4G22630, AT4G22650, AT4G22660, AT4G22730, AT4G22740, AT4G22750, AT4G22758, AT4G22770, AT4G22785, AT4G22800, AT4G22810, AT4G22820, AT4G22830, AT4G22870, AT4G22940, AT4G22980, AT4G23000, AT4G23030, AT4G23050, AT4G23080, AT4G23090, AT4G23103, AT4G23110,
AT4G23120, AT4G23364, AT4G23390, AT4G23420, AT4G23432, AT4G23460, AT4G23490, AT4G23493, AT4G23500, AT4G23520, AT4G23530, AT4G23540, AT4G23610, AT4G23670, AT4G23680, AT4G23720, AT4G23730, AT4G23740, AT4G23760, AT4G23780, AT4G23820, AT4G23840, AT4G23870, AT4G23882, AT4G23970,
AT4G24015, AT4G24050, AT4G24060, AT4G24100, AT4G24130, AT4G24140, AT4G24200, AT4G24290, AT4G24300, AT4G24310, AT4G24380, AT4G24420, AT4G24590, AT4G24652, AT4G24760, AT4G24780, AT4G24790, AT4G24805, AT4G24880, AT4G24950, AT4G24970, AT4G24973, AT4G24974, AT4G25070, AT4G25160,
AT4G25250, AT4G25310, AT4G25400, AT4G25410, AT4G25433, AT4G25610, AT4G25620, AT4G25690, AT4G25719, AT4G25740, AT4G25780, AT4G25830, AT4G25845, AT4G26055, AT4G26060, AT4G26120, AT4G26130, AT4G26190, AT4G26210, AT4G26255, AT4G26310, AT4G26380, AT4G26390, AT4G26450, AT4G26470,
AT4G26483, AT4G26485, AT4G26550, AT4G26630, AT4G26650, AT4G26660, AT4G26710, AT4G26810, AT4G26820, AT4G26880, AT4G26910, AT4G26920, AT4G26950, AT4G26990, AT4G27020, AT4G27052, AT4G27090, AT4G27190, AT4G27250, AT4G27270, AT4G27290, AT4G27340, AT4G27360, AT4G27400, AT4G27435,
AT4G27450, AT4G27480, AT4G27590, AT4G27595, AT4G27597, AT4G27620, AT4G27652, AT4G27654, AT4G27657, AT4G27660, AT4G27740, AT4G27840, AT4G27850, AT4G27870, AT4G27900, AT4G27930, AT4G28085, AT4G28100, AT4G28180, AT4G28240, AT4G28300, AT4G28330, AT4G28397, AT4G28430, AT4G28450,
AT4G28460, AT4G28650, AT4G28690, AT4G28703, AT4G28770, AT4G28830, AT4G28840, AT4G28890, AT4G28920, AT4G28930, AT4G28940, AT4G28960, AT4G29035, AT4G29090, AT4G29100, AT4G29103, AT4G29200, AT4G29240, AT4G29260, AT4G29270, AT4G29276, AT4G29281, AT4G29310, AT4G29420, AT4G29440,
AT4G29530, AT4G29570, AT4G29580, AT4G29620, AT4G29630, AT4G29640, AT4G29680, AT4G29690, AT4G29700, AT4G29710, AT4G29750, AT4G29770, AT4G29905, AT4G29920, AT4G29930, AT4G29950, AT4G29970, AT4G30010, AT4G30020, AT4G30030, AT4G30060, AT4G30072, AT4G30090, AT4G30097, AT4G30150,
AT4G30170, AT4G30180, AT4G30230, AT4G30250, AT4G30260, AT4G30320, AT4G30350, AT4G30380, AT4G30400, AT4G30410, AT4G30450, AT4G30460, AT4G30540, AT4G30600, AT4G30662, AT4G30670, AT4G30690, AT4G30760, AT4G30770, AT4G30790, AT4G30825, AT4G30880, AT4G30910, AT4G30970, AT4G30975,
AT4G30990, AT4G31130, AT4G31136, AT4G31140, AT4G31210, AT4G31230, AT4G31280, AT4G31320, AT4G31330, AT4G31340, AT4G31351, AT4G31450, AT4G31470, AT4G31510, AT4G31570, AT4G31630, AT4G31680, AT4G31790, AT4G31810, AT4G31875, AT4G31930, AT4G31960, AT4G32020, AT4G32030, AT4G32090,
AT4G32100, AT4G32105, AT4G32160, AT4G32240, AT4G32250, AT4G32265, AT4G32285, AT4G32295, AT4G32330, AT4G32340, AT4G32342, AT4G32370, AT4G32375, AT4G32378, AT4G32460, AT4G32475, AT4G32480, AT4G32510, AT4G32530, AT4G32560, AT4G32590, AT4G32640, AT4G32670, AT4G32700, AT4G32750,
AT4G32760, AT4G32785, AT4G32800, AT4G32820, AT4G32860, AT4G32870, AT4G32900, AT4G32920, AT4G32924, AT4G32950, AT4G32970, AT4G33040, AT4G33060, AT4G33070, AT4G33120, AT4G33150, AT4G33160, AT4G33230, AT4G33290, AT4G33310, AT4G33440, AT4G33467, AT4G33660, AT4G33670, AT4G33690,
AT4G33710, AT4G33720, AT4G33730, AT4G33740, AT4G33770, AT4G33820, AT4G33830, AT4G33870, AT4G33890, AT4G33905, AT4G33960, AT4G33980, AT4G33985, AT4G34035, AT4G34170, AT4G34220, AT4G34320, AT4G34332, AT4G34380, AT4G34415, AT4G34450, AT4G34480, AT4G34540, AT4G34555, AT4G34560,
AT4G34588, AT4G34600, AT4G34670, AT4G34690, AT4G34760, AT4G34770, AT4G34780, AT4G34800, AT4G34810, AT4G34920, AT4G34930, AT4G34960, AT4G34975, AT4G35025, AT4G35030, AT4G35070, AT4G35110, AT4G35130, AT4G35150, AT4G35160, AT4G35170, AT4G35240, AT4G35263, AT4G35270, AT4G35320,
AT4G35380, AT4G35410, AT4G35510, AT4G35530, AT4G35610, AT4G35670, AT4G35680, AT4G35690, AT4G35710, AT4G35785, AT4G35820, AT4G35837, AT4G35850, AT4G35880, AT4G35905, AT4G35910, AT4G35985, AT4G35987, AT4G36000, AT4G36032, AT4G36080, AT4G36090, AT4G36180, AT4G36210, AT4G36230,
AT4G36245, AT4G36268, AT4G36370, AT4G36430, AT4G36460, AT4G36520, AT4G36530, AT4G36550, AT4G36580, AT4G36600, AT4G36640, AT4G36700, AT4G36750, AT4G36770, AT4G36790, AT4G36791, AT4G36850, AT4G36860, AT4G36925, AT4G36945, AT4G36960, AT4G36970, AT4G36980, AT4G36988, AT4G37020,
AT4G37080, AT4G37090, AT4G37100, AT4G37180, AT4G37220, AT4G37235, AT4G37240, AT4G37250, AT4G37280, AT4G37290, AT4G37380, AT4G37440, AT4G37510, AT4G37520, AT4G37530, AT4G37553, AT4G37570, AT4G37620, AT4G37660, AT4G37690, AT4G37700, AT4G37705, AT4G37810, AT4G37820, AT4G37850,
AT4G37860, AT4G37920, AT4G37950, AT4G38030, AT4G38040, AT4G38060, AT4G38215, AT4G38330, AT4G38340, AT4G38401, AT4G38660, AT4G38670, AT4G38690, AT4G38700, AT4G38730, AT4G38810, AT4G38860, AT4G38900, AT4G39020, AT4G39040, AT4G39060, AT4G39130, AT4G39140, AT4G39170, AT4G39190,
AT4G39195, AT4G39270, AT4G39280, AT4G39345, AT4G39361, AT4G39380, AT4G39404, AT4G39420, AT4G39530, AT4G39600, AT4G39670, AT4G39672, AT4G39700, AT4G39720, AT4G39760, AT4G39780, AT4G39795, AT4G39810, AT4G39820, AT4G39830, AT4G39840, AT4G39900, AT4G40000, AT4G40011, AT4G40050,
AT4G40080, AT5G01070, AT5G01075, AT5G01090, AT5G01110, AT5G01170, AT5G01200, AT5G01210, AT5G01215, AT5G01230, AT5G01250, AT5G01260, AT5G01280, AT5G01290, AT5G01300, AT5G01320, AT5G01365, AT5G01380, AT5G01390, AT5G01660, AT5G01710, AT5G01712, AT5G01720, AT5G01750, AT5G01760,
AT5G01800, AT5G01849, AT5G01850, AT5G01881, AT5G01910, AT5G02000, AT5G02025, AT5G02080, AT5G02090, AT5G02140, AT5G02170, AT5G02180, AT5G02220, AT5G02230, AT5G02240, AT5G02330, AT5G02350, AT5G02360, AT5G02420, AT5G02430, AT5G02450, AT5G02460, AT5G02480, AT5G02530, AT5G02540,
AT5G02580, AT5G02590, AT5G02640, AT5G02650, AT5G02690, AT5G02830, AT5G02860, AT5G02890, AT5G02910, AT5G02930, AT5G02990, AT5G03010, AT5G03020, AT5G03110, AT5G03120, AT5G03130, AT5G03140, AT5G03220, AT5G03310, AT5G03330, AT5G03345, AT5G03370, AT5G03420, AT5G03430, AT5G03435,
AT5G03480, AT5G03500, AT5G03510, AT5G03545, AT5G03550, AT5G03610, AT5G03640, AT5G03660, AT5G03668, AT5G03700, AT5G03750, AT5G03795, AT5G03830, AT5G03850, AT5G03880, AT5G03890, AT5G03930, AT5G03990, AT5G03995, AT5G04020, AT5G04045, AT5G04090, AT5G04120, AT5G04267, AT5G04310,
AT5G04386, AT5G04440, AT5G04460, AT5G04480, AT5G04500, AT5G04520, AT5G04670, AT5G04680, AT5G04730, AT5G04760, AT5G04780, AT5G04781, AT5G04830, AT5G04860, AT5G04910, AT5G04920, AT5G04960, AT5G04970, AT5G05020, AT5G05025, AT5G05050, AT5G05070, AT5G05090, AT5G05130, AT5G05140,
AT5G05190, AT5G05230, AT5G05250, AT5G05280, AT5G05282, AT5G05300, AT5G05310, AT5G05330, AT5G05350, AT5G05360, AT5G05370, AT5G05450, AT5G05570, AT5G05598, AT5G05600, AT5G05650, AT5G05657, AT5G05840, AT5G05890, AT5G05945, AT5G06020, AT5G06040, AT5G06050, AT5G06060, AT5G06120,
AT5G06125, AT5G06210, AT5G06260, AT5G06265, AT5G06270, AT5G06278, AT5G06280, AT5G06330, AT5G06370, AT5G06380, AT5G06400, AT5G06470, AT5G06490, AT5G06520, AT5G06560, AT5G06570, AT5G06590, AT5G06610, AT5G06630, AT5G06660, AT5G06670, AT5G06730, AT5G06740, AT5G06770, AT5G06790,
AT5G06800, AT5G06890, AT5G06990, AT5G07020, AT5G07030, AT5G07150, AT5G07152, AT5G07160, AT5G07170, AT5G07215, AT5G07225, AT5G07322, AT5G07360, AT5G07410, AT5G07420, AT5G07571, AT5G07580, AT5G07630, AT5G07650, AT5G07670, AT5G07675, AT5G07685, AT5G07710, AT5G07730, AT5G07770,
AT5G07800, AT5G07820, AT5G07860, AT5G07870, AT5G07910, AT5G07940, AT5G07970, AT5G08010, AT5G08075, AT5G08110, AT5G08180, AT5G08200, AT5G08240, AT5G08250, AT5G08270, AT5G08315, AT5G08390, AT5G08391, AT5G08440, AT5G08450, AT5G08505, AT5G08510, AT5G08520, AT5G08565, AT5G08570,
AT5G08580, AT5G08630, AT5G08650, AT5G09340, AT5G09345, AT5G09430, AT5G09460, AT5G09461, AT5G09462, AT5G09463, AT5G09490, AT5G09620, AT5G09670, AT5G09672, AT5G09850, AT5G09876, AT5G09880, AT5G09960, AT5G09975, AT5G10010, AT5G10020, AT5G10040, AT5G10110, AT5G10160, AT5G10190,
AT5G10210, AT5G10235, AT5G10278, AT5G10310, AT5G10340, AT5G10410, AT5G10420, AT5G10504, AT5G10540, AT5G10560, AT5G10590, AT5G10620, AT5G10625, AT5G10730, AT5G10750, AT5G10770, AT5G10780, AT5G10800, AT5G10890, AT5G10946, AT5G10950, AT5G10960, AT5G10970, AT5G10980, AT5G10990,
AT5G11000, AT5G11010, AT5G11020, AT5G11070, AT5G11080, AT5G11090, AT5G11220, AT5G11225, AT5G11310, AT5G11325, AT5G11412, AT5G11420, AT5G11460, AT5G11490, AT5G11550, AT5G11560, AT5G11570, AT5G11580, AT5G11600, AT5G11610, AT5G11650, AT5G11660, AT5G11830, AT5G11910, AT5G11930,
AT5G11940, AT5G11970, AT5G12000, AT5G12040, AT5G12043, AT5G12050, AT5G12060, AT5G12120, AT5G12150, AT5G12220, AT5G12260, AT5G12270, AT5G12323, AT5G12420, AT5G12850, AT5G12880, AT5G12900, AT5G12910, AT5G12920, AT5G12930, AT5G12940, AT5G12950, AT5G12980, AT5G13070, AT5G13100,
AT5G13181, AT5G13240, AT5G13250, AT5G13260, AT5G13430, AT5G13500, AT5G13548, AT5G13560, AT5G13590, AT5G13610, AT5G13660, AT5G13760, AT5G13825, AT5G13917, AT5G13980, AT5G14011, AT5G14035, AT5G14090, AT5G14105, AT5G14330, AT5G14350, AT5G14360, AT5G14390, AT5G14410, AT5G14450,
AT5G14460, AT5G14480, AT5G14510, AT5G14580, AT5G14600, AT5G14680, AT5G14690, AT5G14700, AT5G14710, AT5G14720, AT5G14770, AT5G14790, AT5G14840, AT5G14850, AT5G14860, AT5G14920, AT5G14940, AT5G15070, AT5G15110, AT5G15120, AT5G15140, AT5G15175, AT5G15180, AT5G15190, AT5G15200,
AT5G15270, AT5G15320, AT5G15360, AT5G15500, AT5G15546, AT5G15570, AT5G15660, AT5G15670, AT5G15700, AT5G15710, AT5G15750, AT5G15780, AT5G15790, AT5G15815, AT5G15820, AT5G15948, AT5G15990, AT5G15995, AT5G16030, AT5G16040, AT5G16070, AT5G16090, AT5G16110, AT5G16120, AT5G16200,
AT5G16220, AT5G16250, AT5G16375, AT5G16453, AT5G16460, AT5G16470, AT5G16520, AT5G16550, AT5G16567, AT5G16590, AT5G16610, AT5G16640, AT5G16700, AT5G16730, AT5G16740, AT5G16890, AT5G16900, AT5G16920, AT5G16930, AT5G17000, AT5G17040, AT5G17073, AT5G17130, AT5G17140, AT5G17160,
AT5G17190, AT5G17250, AT5G17262, AT5G17340, AT5G17350, AT5G17370, AT5G17440, AT5G17460, AT5G17500, AT5G17510, AT5G17560, AT5G17570, AT5G17580, AT5G17600, AT5G17610, AT5G17630, AT5G17700, AT5G17720, AT5G17730, AT5G17740, AT5G17795, AT5G17820, AT5G17830, AT5G17960, AT5G18065,
AT5G18085, AT5G18130, AT5G18140, AT5G18150, AT5G18230, AT5G18250, AT5G18260, AT5G18310, AT5G18320, AT5G18362, AT5G18403, AT5G18420, AT5G18430, AT5G18450, AT5G18460, AT5G18470, AT5G18490, AT5G18550, AT5G18610, AT5G18630, AT5G18633, AT5G18650, AT5G18661, AT5G18750, AT5G18760,
AT5G18800, AT5G18840, AT5G18850, AT5G18940, AT5G18970, AT5G18980, AT5G18990, AT5G19015, AT5G19025, AT5G19030, AT5G19050, AT5G19060, AT5G19070, AT5G19090, AT5G19095, AT5G19100, AT5G19110, AT5G19130, AT5G19165, AT5G19170, AT5G19175, AT5G19250, AT5G19257, AT5G19270, AT5G19340,
AT5G19350, AT5G19420, AT5G19440, AT5G19473, AT5G19480, AT5G19500, AT5G19580, AT5G19590, AT5G19640, AT5G19710, AT5G19740, AT5G19860, AT5G19875, AT5G19890, AT5G19900, AT5G19970, AT5G20030, AT5G20050, AT5G20060, AT5G20110, AT5G20165, AT5G20181, AT5G20260, AT5G20370, AT5G20440,
AT5G20447, AT5G20550, AT5G20660, AT5G20670, AT5G20700, AT5G20736, AT5G20740, AT5G20770, AT5G20780, AT5G20810, AT5G20820, AT5G20840, AT5G20858, AT5G20860, AT5G20885, AT5G20950, AT5G21070, AT5G21080, AT5G21090, AT5G21100, AT5G21105, AT5G21110, AT5G21130, AT5G21280, AT5G21535,
AT5G21940, AT5G21950, AT5G21970, AT5G22070, AT5G22080, AT5G22090, AT5G22100, AT5G22160, AT5G22210, AT5G22270, AT5G22310, AT5G22315, AT5G22355, AT5G22390, AT5G22400, AT5G22450, AT5G22460, AT5G22480, AT5G22560, AT5G22580, AT5G22590, AT5G22600, AT5G22608, AT5G22610, AT5G22730,
AT5G22791, AT5G22810, AT5G22860, AT5G22870, AT5G22875, AT5G22930, AT5G22960, AT5G22990, AT5G23027, AT5G23100, AT5G23110, AT5G23155, AT5G23170, AT5G23180, AT5G23212, AT5G23235, AT5G23250, AT5G23280, AT5G23370, AT5G23380, AT5G23390, AT5G23400, AT5G23430, AT5G23460, AT5G23490,
AT5G23510, AT5G23520, AT5G23540, AT5G23550, AT5G23575, AT5G23665, AT5G23690, AT5G23700, AT5G23750, AT5G23760, AT5G23820, AT5G23830, AT5G23840, AT5G23870, AT5G23890, AT5G23900, AT5G23908, AT5G23930, AT5G23950, AT5G23989, AT5G24000, AT5G24010, AT5G24155, AT5G24165, AT5G24170,
AT5G24180, AT5G24200, AT5G24206, AT5G24210, AT5G24220, AT5G24230, AT5G24240, AT5G24260, AT5G24313, AT5G24316, AT5G24318, AT5G24320, AT5G24355, AT5G24370, AT5G24390, AT5G24480, AT5G24510, AT5G24570, AT5G24600, AT5G24610, AT5G24650, AT5G24680, AT5G24690, AT5G24735, AT5G24740,
AT5G24760, AT5G24790, AT5G24830, AT5G24840, AT5G24870, AT5G24879, AT5G24890, AT5G24915, AT5G24940, AT5G25000, AT5G25020, AT5G25102, AT5G25170, AT5G25200, AT5G25210, AT5G25240, AT5G25265, AT5G25270, AT5G25280, AT5G25290, AT5G25305, AT5G25340, AT5G25360, AT5G25400, AT5G25410,
AT5G25415, AT5G25420, AT5G25425, AT5G25451, AT5G25500, AT5G25530, AT5G25615, AT5G25625, AT5G25800, AT5G25820, AT5G25840, AT5G25850, AT5G25860, AT5G25920, AT5G25930, AT5G25940, AT5G25955, AT5G25990, AT5G26010, AT5G26020, AT5G26080, AT5G26090, AT5G26130, AT5G26146, AT5G26150,
AT5G26160, AT5G26200, AT5G26220, AT5G26233, AT5G26250, AT5G26260, AT5G26270, AT5G26286, AT5G26290, AT5G26300, AT5G26320, AT5G26330, AT5G26350, AT5G26360, AT5G26582, AT5G26590, AT5G26617, AT5G26620, AT5G26622, AT5G26630, AT5G26640, AT5G26670, AT5G26673, AT5G26680, AT5G26730,
AT5G26731, AT5G26740, AT5G26810, AT5G26848, AT5G26970, AT5G27095, AT5G27160, AT5G27220, AT5G27230, AT5G27238, AT5G27280, AT5G27330, AT5G27340, AT5G27345, AT5G27370, AT5G27395, AT5G27400, AT5G27430, AT5G27460, AT5G27480, AT5G27495, AT5G27530, AT5G27603, AT5G27606, AT5G27690,
AT5G27700, AT5G27730, AT5G27770, AT5G27771, AT5G27810, AT5G27845, AT5G27850, AT5G27860, AT5G27870, AT5G27882, AT5G27895, AT5G27900, AT5G27905, AT5G27925, AT5G27930, AT5G27950, AT5G27967, AT5G27980, AT5G27990, AT5G28000, AT5G28010, AT5G28040, AT5G28050, AT5G28052, AT5G28056,
AT5G28060, AT5G28065, AT5G28067, AT5G28070, AT5G28073, AT5G28090, AT5G28143, AT5G28150, AT5G28180, AT5G28190, AT5G28200, AT5G28210, AT5G28235, AT5G28240, AT5G28250, AT5G28253, AT5G28260, AT5G28262, AT5G28280, AT5G28285, AT5G28287, AT5G28288, AT5G28295, AT5G28300, AT5G28400,
AT5G28405, AT5G28442, AT5G28450, AT5G28463, AT5G28465, AT5G28468, AT5G28469, AT5G28470, AT5G28487, AT5G28495, AT5G28497, AT5G28500, AT5G28523, AT5G28524, AT5G28525, AT5G28535, AT5G28550, AT5G28560, AT5G28570, AT5G28600, AT5G28605, AT5G28610, AT5G28622, AT5G28641, AT5G28642,
AT5G28644, AT5G28660, AT5G28664, AT5G28670, AT5G28671, AT5G28672, AT5G28673, AT5G28692, AT5G28698, AT5G28700, AT5G28710, AT5G28712, AT5G28720, AT5G28765, AT5G28773, AT5G28776, AT5G28785, AT5G28820, AT5G28821, AT5G28824, AT5G28830, AT5G28885, AT5G28890, AT5G28892, AT5G28894,
AT5G28897, AT5G28910, AT5G28916, AT5G28920, AT5G28926, AT5G28927, AT5G28928, AT5G28930, AT5G28931, AT5G28935, AT5G28937, AT5G28940, AT5G28950, AT5G28960, AT5G28970, AT5G28980, AT5G28996, AT5G29015, AT5G29028, AT5G29029, AT5G29031, AT5G29295, AT5G29560, AT5G29602, AT5G29613,
AT5G29624, AT5G29629, AT5G29635, AT5G29708, AT5G30532, AT5G30584, AT5G30628, AT5G30721, AT5G31787, AT5G31804, AT5G31838, AT5G32037, AT5G32060, AT5G32089, AT5G32267, AT5G32440, AT5G32470, AT5G32471, AT5G32522, AT5G32540, AT5G32569, AT5G32598, AT5G32610, AT5G32613, AT5G32619,
AT5G32621, AT5G32628, AT5G32630, AT5G32678, AT5G32690, AT5G32800, AT5G32875, AT5G32975, AT5G33000, AT5G33070, AT5G33075, AT5G33100, AT5G33150, AT5G33175, AT5G33200, AT5G33250, AT5G33251, AT5G33253, AT5G33270, AT5G33280, AT5G33310, AT5G33365, AT5G33370, AT5G33386, AT5G33393,
AT5G33410, AT5G33415, AT5G33420, AT5G33421, AT5G33428, AT5G33432, AT5G33436, AT5G33715, AT5G34431, AT5G34500, AT5G34780, AT5G34790, AT5G34810, AT5G34820, AT5G34828, AT5G34829, AT5G34832, AT5G34838, AT5G34839, AT5G34840, AT5G34841, AT5G34847, AT5G34848, AT5G34849, AT5G34852,
AT5G34854, AT5G34858, AT5G34859, AT5G34869, AT5G34871, AT5G34880, AT5G34925, AT5G35073, AT5G35076, AT5G35111, AT5G35120, AT5G35130, AT5G35180, AT5G35200, AT5G35240, AT5G35250, AT5G35270, AT5G35280, AT5G35290, AT5G35337, AT5G35340, AT5G35344, AT5G35348, AT5G35370, AT5G35405,
AT5G35413, AT5G35416, AT5G35420, AT5G35425, AT5G35450, AT5G35460, AT5G35470, AT5G35480, AT5G35495, AT5G35525, AT5G35526, AT5G35540, AT5G35555, AT5G35560, AT5G35575, AT5G35601, AT5G35603, AT5G35605, AT5G35606, AT5G35607, AT5G35610, AT5G35680, AT5G35688, AT5G35690, AT5G35710,
AT5G35730, AT5G35732, AT5G35735, AT5G35736, AT5G35775, AT5G35777, AT5G35780, AT5G35798, AT5G35800, AT5G35802, AT5G35805, AT5G35810, AT5G35860, AT5G35890, AT5G35914, AT5G35915, AT5G35918, AT5G35923, AT5G35926, AT5G35930, AT5G35932, AT5G35945, AT5G35950, AT5G35960, AT5G35965

Transcription factor: HB5 (AT5G65310)
